# SNHG15

Organism: Homo sapiens
Source: miEAA, NPInter precursor

microRNAs (6):
- hsa-mir-148a
- hsa-mir-148b
- hsa-mir-150
- hsa-mir-206
- hsa-mir-24-1
- hsa-mir-98
